Disease: Guillain-Barre syndrome
Species: Drosophila melanogaster
Database: Alliance of Genome Resources disease annotations
Description: An autoimmune disease of peripheral nervous system that causes body's immune system to attack part of the peripheral nervous system.
Identifier: DOID:12842
Synonyms: acute autoimmune neuropathies; Acute Autoimmune Neuropathy; Acute Infectious Polyneuritis; acute infective polyneuritis; Acute Inflammatory Demyelinating Polyradiculoneuropathy; acute inflammatory demyelinating polyradiculopathy
Parent terms: is a autoimmune disease of peripheral nervous system; is a syndrome; is a polyradiculoneuropathy
Evidence codes: IEA electronic annotation

Associated genes (1):
- CtsB (Cathepsin B): marker via orthology, IEA based on CTSB (Hsa)
